ABplpappa
Caenorhabditis elegans, Alliance of Genome Resources curated wild-type expression

embryonic cell

Identifier: WBbt:0006232
Parent terms: is a embryonic cell

Genes expressed here (5):
- egl-18 (Putative transcription factor egl-18): (Nematoda Life Stage, in situ reporter) PMID:11532911
- elt-6 (Transcription factor elt-6): (Nematoda Life Stage, in situ reporter) PMID:11532911
- hlh-2 (Helix-loop-helix protein hlh-2): (Nematoda Life Stage, immunohistochemistry) PMID:9187144
- pes-1 (Forkhead box protein pes-1): (Nematoda Life Stage, in situ reporter) PMID:8162851
- ten-1 (EGF-like domain-containing protein;Teneurin-1;Tox-GHH domain-containing protein): (Nematoda Life Stage, in situ reporter) PMID:15936327
